Organism: Canis lupus familiaris
Source: Gene Ontology annotations
Aspect: molecular function
Evidence codes: IBA biological aspect of ancestor; IEA electronic annotation

Genes annotated directly (1):
- ZNG1 (Zn regulated GTPase metalloprotein activator 1): enables, IBA; IEA

GO term: zinc chaperone activity
Binding to and delivering zinc ions to a target protein.
Identifier: GO:0140827
Synonyms: zinc carrier activity
Parent terms: is a metallochaperone activity
